Central giant cell lesion of the jaw
Homo sapiens, Human Phenotype Ontology gene annotations

A benign proliferative and asymptomatic intraosseous lesion of the jaw formed by fibrous tissue that contains multiple focus of hemorrhage and an aggregation of multinucleated giant cells.

Identifier: HP:6000715
Parent terms: is a Abnormal jaw morphology

Genes with this phenotype in their diseases (1):
- SH3BP2 (SH3 domain binding protein 2): cherubism (OMIM:118400, 1/1)
